microRNA set: Spemann organizer formation
Species: Homo sapiens
Database: miEAA, miRPathDB GO Biological process mature

microRNAs (3):
- hsa-miR-148a-3p
- hsa-miR-148b-3p
- hsa-miR-152-3p
